Organism: Homo sapiens
Source: Enrichr library DSigDB
Set type: genes related to a drug: targets, kinase assay hits, perturbation signatures and literature links
Resource: http://tanlab.ucdenver.edu/DSigDB/DSigDBv1.0/

Genes (12):
ALDH1A1 DRD1 DRD3 EHMT2 HTR1E HTR1F HTR2A HTR2B HTR2C RECQL RGS4 VDR

Gene list: methylergonovine CTD 00006315
